PREX1 (Homo sapiens): relations recorded in MSigDB transcription factor motif sets

PREX1 has its expression controlled by GABPA; GABPB2; GATA1; KAT2B; STAT6.